GO term: cohesin loader activity
Species: Caenorhabditis elegans
Database: Gene Ontology annotations
Description: Facilitating a conformational change to load a cohesin complex around sister chromatids.
Identifier: GO:0061775
Synonyms: cohesin loading activity
Parent terms: is a catalytic activity, acting on DNA
Aspect: molecular function
Evidence codes: IBA biological aspect of ancestor; IEA electronic annotation; IMP mutant phenotype

Genes annotated directly (2):
- mau-2 (Maternal uncoordinated protein 2): enables, IBA
- scc-2 (Nipped-B-like protein scc-2): enables, IMP PMID:21856158; IEA
